Organism: Homo sapiens
Source: miEAA, GO Annotations indirect mature

microRNAs (272):
hsa-let-7a-5p, hsa-let-7b-5p, hsa-let-7c-5p, hsa-miR-101-3p, hsa-miR-106a-5p, hsa-miR-106b-5p, hsa-miR-10b-5p, hsa-miR-1207-5p, hsa-miR-1225-3p, hsa-miR-1228-3p, hsa-miR-1233-5p, hsa-miR-124-3p, hsa-miR-1247-3p, hsa-miR-1249-5p, hsa-miR-125a-5p, hsa-miR-125b-1-3p, hsa-miR-125b-2-3p, hsa-miR-125b-5p, hsa-miR-126-3p, hsa-miR-1264, hsa-miR-1277-5p, hsa-miR-128-3p, hsa-miR-1285-3p, hsa-miR-1296-3p, hsa-miR-130b-5p,
hsa-miR-132-3p, hsa-miR-133b, hsa-miR-138-5p, hsa-miR-139-3p, hsa-miR-142-5p, hsa-miR-144-3p, hsa-miR-1468-3p, hsa-miR-148a-3p, hsa-miR-148b-3p, hsa-miR-149-3p, hsa-miR-150-3p, hsa-miR-150-5p, hsa-miR-151a-5p, hsa-miR-152-3p, hsa-miR-152-5p, hsa-miR-153-3p, hsa-miR-155-3p, hsa-miR-155-5p, hsa-miR-15a-5p, hsa-miR-16-2-3p, hsa-miR-16-5p, hsa-miR-17-5p, hsa-miR-181a-5p, hsa-miR-181b-5p, hsa-miR-181c-5p,
hsa-miR-185-5p, hsa-miR-186-5p, hsa-miR-18a-5p, hsa-miR-1909-3p, hsa-miR-192-5p, hsa-miR-194-3p, hsa-miR-195-3p, hsa-miR-197-3p, hsa-miR-1972, hsa-miR-199a-5p, hsa-miR-199b-5p, hsa-miR-19a-3p, hsa-miR-19b-3p, hsa-miR-200a-3p, hsa-miR-200c-3p, hsa-miR-204-5p, hsa-miR-20a-5p, hsa-miR-20b-5p, hsa-miR-21-5p, hsa-miR-2110, hsa-miR-2113, hsa-miR-214-3p, hsa-miR-214-5p, hsa-miR-215-5p, hsa-miR-216a-5p,
hsa-miR-217-5p, hsa-miR-218-2-3p, hsa-miR-22-3p, hsa-miR-221-3p, hsa-miR-222-3p, hsa-miR-223-3p, hsa-miR-23b-3p, hsa-miR-24-3p, hsa-miR-25-3p, hsa-miR-26a-1-3p, hsa-miR-27a-3p, hsa-miR-28-3p, hsa-miR-28-5p, hsa-miR-29c-3p, hsa-miR-300, hsa-miR-3065-5p, hsa-miR-30a-3p, hsa-miR-30a-5p, hsa-miR-30b-5p, hsa-miR-30c-5p, hsa-miR-30d-3p, hsa-miR-30d-5p, hsa-miR-30e-3p, hsa-miR-30e-5p, hsa-miR-3133,
hsa-miR-3155a, hsa-miR-3155b, hsa-miR-3165, hsa-miR-3173-3p, hsa-miR-3187-3p, hsa-miR-32-5p, hsa-miR-324-5p, hsa-miR-330-3p, hsa-miR-331-3p, hsa-miR-335-5p, hsa-miR-340-5p, hsa-miR-34a-3p, hsa-miR-34a-5p, hsa-miR-3529-3p, hsa-miR-3609, hsa-miR-373-3p, hsa-miR-375-3p, hsa-miR-377-3p, hsa-miR-379-3p, hsa-miR-380-3p, hsa-miR-383-3p, hsa-miR-3973, hsa-miR-411-3p, hsa-miR-411-5p, hsa-miR-4263,
hsa-miR-4271, hsa-miR-4276, hsa-miR-4286, hsa-miR-4306, hsa-miR-4428, hsa-miR-4432, hsa-miR-4434, hsa-miR-4435, hsa-miR-4457, hsa-miR-4474-5p, hsa-miR-4495, hsa-miR-449a, hsa-miR-449b-5p, hsa-miR-4510, hsa-miR-4516, hsa-miR-4524a-3p, hsa-miR-4531, hsa-miR-4534, hsa-miR-454-3p, hsa-miR-4644, hsa-miR-4650-5p, hsa-miR-4651, hsa-miR-4653-3p, hsa-miR-4670-3p, hsa-miR-4682,
hsa-miR-4683, hsa-miR-4697-3p, hsa-miR-4701-5p, hsa-miR-4716-5p, hsa-miR-4725-3p, hsa-miR-4728-5p, hsa-miR-4736, hsa-miR-4753-3p, hsa-miR-4763-3p, hsa-miR-4767, hsa-miR-4781-3p, hsa-miR-4786-5p, hsa-miR-4795-5p, hsa-miR-4796-3p, hsa-miR-4802-3p, hsa-miR-4804-3p, hsa-miR-484, hsa-miR-485-5p, hsa-miR-491-3p, hsa-miR-491-5p, hsa-miR-499a-5p, hsa-miR-5003-5p, hsa-miR-501-3p, hsa-miR-5010-3p, hsa-miR-502-3p,
hsa-miR-504-5p, hsa-miR-505-5p, hsa-miR-513b-3p, hsa-miR-513b-5p, hsa-miR-518c-3p, hsa-miR-5193, hsa-miR-5196-3p, hsa-miR-5197-5p, hsa-miR-519d-3p, hsa-miR-520c-3p, hsa-miR-520g-3p, hsa-miR-520h, hsa-miR-526b-3p, hsa-miR-543, hsa-miR-545-5p, hsa-miR-548ag, hsa-miR-548ah-5p, hsa-miR-548ai, hsa-miR-548aj-5p, hsa-miR-548at-5p, hsa-miR-548aw, hsa-miR-548ba, hsa-miR-548f-5p, hsa-miR-548g-5p, hsa-miR-548s,
hsa-miR-548x-5p, hsa-miR-5587-3p, hsa-miR-5587-5p, hsa-miR-5590-3p, hsa-miR-568, hsa-miR-5693, hsa-miR-5694, hsa-miR-570-5p, hsa-miR-5700, hsa-miR-5702, hsa-miR-5703, hsa-miR-584-5p, hsa-miR-588, hsa-miR-595, hsa-miR-605-5p, hsa-miR-6079, hsa-miR-608, hsa-miR-612, hsa-miR-6127, hsa-miR-6129, hsa-miR-6130, hsa-miR-6133, hsa-miR-622, hsa-miR-624-3p, hsa-miR-628-5p,
hsa-miR-638, hsa-miR-6502-3p, hsa-miR-6514-5p, hsa-miR-660-3p, hsa-miR-663a, hsa-miR-6722-3p, hsa-miR-6731-5p, hsa-miR-6749-3p, hsa-miR-6751-5p, hsa-miR-6752-5p, hsa-miR-6756-5p, hsa-miR-6760-5p, hsa-miR-6766-5p, hsa-miR-6778-5p, hsa-miR-6780b-5p, hsa-miR-6785-5p, hsa-miR-6792-5p, hsa-miR-6797-5p, hsa-miR-6801-5p, hsa-miR-6803-5p, hsa-miR-6825-5p, hsa-miR-6832-5p, hsa-miR-6835-5p, hsa-miR-6842-5p, hsa-miR-6880-5p,
hsa-miR-6882-5p, hsa-miR-6883-5p, hsa-miR-6888-5p, hsa-miR-6891-5p, hsa-miR-7110-5p, hsa-miR-7150, hsa-miR-744-5p, hsa-miR-758-5p, hsa-miR-766-5p, hsa-miR-8071, hsa-miR-8082, hsa-miR-8085, hsa-miR-8087, hsa-miR-888-5p, hsa-miR-9-5p, hsa-miR-92a-1-5p, hsa-miR-92a-2-5p, hsa-miR-92a-3p, hsa-miR-92b-3p, hsa-miR-93-5p, hsa-miR-937-5p, hsa-miR-96-3p

microRNA set: positive regulation of cellular senescence (GO:2000774)
